Gene list: protein targeting
Species: Homo sapiens
Database: Harmonizome dataset GO Biological Process Annotations 2015
Description: The process of targeting specific proteins to particular membrane-bounded subcellular organelles. Usually requires an organelle specific protein sequence motif. (Gene Ontology, GO_0006605)
Link: http://amigo.geneontology.org/amigo/term/GO:0006605
Set type: biological process

Genes (289):
ADORA1, AIP, AKAP12, AKAP5, AKAP6, ANK1, ANK2, ANK3, ANXA2, AP1M2, AP1S3, AP3B1, AP3M1, ARL6, ARL6IP1, ATG3, ATG4A, ATG4B, ATG4C, ATG4D, BECN1, BID, BSG, CACNB1, CDC37,
CHCHD4, CHM, CHMP4A, CHMP4B, DDOST, DNAJC19, EHD3, ERBIN, FBXO7, FIS1, GABARAP, GAS6, GCC1, GCC2, GDAP1, GFER, GIPC1, GOLGA1, GOLGA4, GOSR2, GRPEL1, GRPEL2, HGS, HOMER3, HPS4,
HSPA9, ICMT, INPP5K, KATNB1, KIF13B, LONP2, LTBP2, MACF1, MAPK9, MFF, MFN2, MGARP, MICALL1, MLPH, MTERF4, MTX1, MTX2, MTX3, MYADM, MYL12A, MYO1C, MYO6, NAGPA, NCF1, NEDD4,
NKD2, NLGN1, NUP54, OGA, OPTN, OS9, PACS1, PACS2, PALM, PAM16, PAN3, PARD3, PDE2A, PEX1, PEX10, PEX12, PEX14, PEX16, PEX19, PEX2, PEX26, PEX3, PEX5, PEX5L, PEX6,
PEX7, PICK1, PIK3R4, PIP5K1A, PMPCA, PMPCB, POFUT3, PRKCI, PRKG2, PTCH1, RAB27A, RAB33B, RAB3IP, RAB6A, RAB7A, RAB8B, RABGEF1, RASSF9, RGPD1, RGPD2, RGPD3, RGPD4, RGPD8, RHOD, RPL10,
RPL10A, RPL11, RPL12, RPL13, RPL13A, RPL14, RPL15, RPL18, RPL18A, RPL19, RPL21, RPL22, RPL23, RPL23A, RPL24, RPL26, RPL26L1, RPL27, RPL27A, RPL28, RPL29, RPL3, RPL30, RPL31, RPL32,
RPL34, RPL35, RPL35A, RPL36, RPL36A, RPL37, RPL37A, RPL38, RPL39, RPL3L, RPL4, RPL41, RPL5, RPL6, RPL7, RPL7A, RPL8, RPL9, RPLP0, RPLP1, RPLP2, RPN1, RPN2, RPS10, RPS11,
RPS12, RPS13, RPS14, RPS15, RPS15A, RPS16, RPS17, RPS18, RPS19, RPS2, RPS20, RPS21, RPS23, RPS24, RPS25, RPS27, RPS27A, RPS28, RPS29, RPS3, RPS3A, RPS4X, RPS4Y1, RPS5, RPS6,
RPS7, RPS8, RPS9, RPSA, RTP3, RTP4, SAMM50, SCARB2, SDCBP, SEC11A, SEC11C, SEC61A1, SEC61B, SEC61G, SEC62, SEC63, SLC25A6, SNF8, SNX16, SORL1, SPCS1, SPCS2, SPCS3, SPTBN1, SRP14,
SRP19, SRP54, SRP68, SRP72, SRP9, SRPRA, SRPRB, SSR1, SSR2, SSR3, SSR4, STXBP4, SYNGR1, SYNGR2, SYS1, TAOK2, TESC, TIMM10, TIMM10B, TIMM13, TIMM17A, TIMM17B, TIMM21, TIMM22, TIMM23,
TIMM44, TIMM50, TIMM8A, TIMM8B, TIMM9, TMED2, TOMM20, TOMM20L, TOMM22, TOMM34, TOMM40, TOMM5, TOMM6, TOMM7, TOMM70, TRAK1, TRAK2, TRAM1, TRAPPC8, TRIP11, TRNT1, TSPO, UBA52, VPS13A, VPS13C,
VPS13D, VPS25, VPS28, VPS41, VTI1A, VTI1B, YWHAB, YWHAE, YWHAG, YWHAQ, YWHAZ, ZDHHC3, ZFAND6, ZFYVE16
